Organism: Homo sapiens
Source: miEAA, miRWalk Pathways mature

microRNAs (91):
- hsa-let-7a-5p
- hsa-let-7b-5p
- hsa-let-7e-5p
- hsa-miR-1-3p
- hsa-miR-101-3p
- hsa-miR-103a-3p
- hsa-miR-106b-5p
- hsa-miR-10b-5p
- hsa-miR-122-5p
- hsa-miR-1229-3p
- hsa-miR-124-3p
- hsa-miR-1256
- hsa-miR-125a-5p
- hsa-miR-126-3p
- hsa-miR-1260b
- hsa-miR-128-3p
- hsa-miR-1301-3p
- hsa-miR-132-3p
- hsa-miR-138-5p
- hsa-miR-142-3p
- hsa-miR-145-5p
- hsa-miR-146a-5p
- hsa-miR-148a-3p
- hsa-miR-148b-3p
- hsa-miR-149-5p
- hsa-miR-152-3p
- hsa-miR-155-5p
- hsa-miR-15a-5p
- hsa-miR-15b-3p
- hsa-miR-15b-5p
- hsa-miR-16-5p
- hsa-miR-17-3p
- hsa-miR-17-5p
- hsa-miR-183-5p
- hsa-miR-186-5p
- hsa-miR-1914-5p
- hsa-miR-192-5p
- hsa-miR-193b-3p
- hsa-miR-194-5p
- hsa-miR-196a-5p
- hsa-miR-196b-5p
- hsa-miR-19b-1-5p
- hsa-miR-200a-3p
- hsa-miR-204-5p
- hsa-miR-21-5p
- hsa-miR-210-3p
- hsa-miR-211-5p
- hsa-miR-215-5p
- hsa-miR-218-5p
- hsa-miR-221-3p
- hsa-miR-222-3p
- hsa-miR-224-5p
- hsa-miR-24-3p
- hsa-miR-25-3p
- hsa-miR-26a-5p
- hsa-miR-26b-5p
- hsa-miR-27b-5p
- hsa-miR-28-5p
- hsa-miR-296-3p
- hsa-miR-29a-3p
- hsa-miR-29b-3p
- hsa-miR-30a-5p
- hsa-miR-30c-5p
- hsa-miR-31-5p
- hsa-miR-32-5p
- hsa-miR-320a-3p
- hsa-miR-335-5p
- hsa-miR-34a-5p
- hsa-miR-374b-5p
- hsa-miR-375-3p
- hsa-miR-378a-3p
- hsa-miR-421
- hsa-miR-423-3p
- hsa-miR-455-3p
- hsa-miR-484
- hsa-miR-486-5p
- hsa-miR-513a-5p
- hsa-miR-590-3p
- hsa-miR-615-3p
- hsa-miR-661
- hsa-miR-708-5p
- hsa-miR-744-5p
- hsa-miR-766-3p
- hsa-miR-769-5p
- hsa-miR-877-3p
- hsa-miR-9-3p
- hsa-miR-9-5p
- hsa-miR-92a-3p
- hsa-miR-93-5p
- hsa-miR-98-5p
- hsa-miR-99b-5p

microRNA set: hsa04514 Cell adhesion molecules CAMs
